# 4-O-methyl-12-O-tetradecanoylphorbol 13-acetate

Organism: Homo sapiens
Source: Harmonizome dataset CTD Gene-Chemical Interactions
Set type: chemical
Association: gene-chemical associations by manual literature curation
Measurement: association by literature curation

Genes (10):
- CACNA1E (calcium voltage-gated channel subunit alpha1 E)
- FOSB (FosB proto-oncogene, AP-1 transcription factor subunit)
- IL2 (interleukin 2)
- KCNA10 (potassium voltage-gated channel subfamily A member 10)
- KCNK9 (potassium two pore domain channel subfamily K member 9)
- MAPK1 (mitogen-activated protein kinase 1)
- MAPK3 (mitogen-activated protein kinase 3)
- MARCKS (myristoylated alanine rich protein kinase C substrate)
- SLC22A9 (solute carrier family 22 member 9)
- TRPV6 (transient receptor potential cation channel subfamily V member 6)

Link: http://ctdbase.org/detail.go?type=chem&acc=C020922
